long-chain fatty acyl-CoA hydrolase activity
Xenopus tropicalis, Gene Ontology annotations

Catalysis of the reaction: a long-chain fatty acyl-CoA + H2O = a long-chain fatty acid + CoA + H+. A long-chain fatty acid has an aliphatic tail containing 13 to 22 carbons.

Identifier: GO:0052816
Parent terms: is a fatty acyl-CoA hydrolase activity
Aspect: molecular function
Evidence codes: IBA biological aspect of ancestor

Genes annotated directly: enables, IBA (4):
- acot11 (acyl-CoA thioesterase 11)
- pla2g6 (phospholipase A2 group VI)
- acot7 (acyl-CoA thioesterase 7)
- LOC101735170 (acyl-coenzyme A thioesterase THEM4)
